# Fnbp1l

Organism: Mus musculus
Source: miEAA, miRTarBase mature

microRNAs (3):
- mmu-miR-15a-5p
- mmu-miR-340-5p
- mmu-miR-362-5p
